# ZBTB39 (zinc finger and BTB domain containing 39)

Organism: Homo sapiens
Source: ChEA3 tissue library, adipose
Content: genes co-expressed with the factor in samples of this tissue

Co-expressed genes (300):
SMCR8, ICE1, AVL9, METTL16, BTBD7, MGA, KDM3B, KAT6A, KIAA0753, LIN54, ZNF623, PRDM10, WDR44, AQR, RALGAPB, GON4L, TCF20, LRP6, USP42, ATXN7, RAPGEF6, ZNF827, TTC17, OTUD4, ZNF791,
DHX8, ZNF606, TRAF6, TPR, RPL32P3, RBM12, ATP6V0A2, GJC1, SBNO1, SENP1, CYP20A1, TRAPPC10, SETD5, KDM5A, NPAT, LHX4, DIP2B, ADNP2, CCNT1, VIRMA, GPATCH8, ZSCAN25, TUT4, ZNF134, BRWD3,
CLASP1, MAVS, AKAP11, PWWP2A, EIF4G3, ZNF800, CEP135, ZNF587, AFF4, KIDINS220, MED14, CREB3L2, PUM1, FBXO34, PLEKHA8, NCBP3, TRIP12, DHX35, PIAS1, SOCS7, GIGYF2, ZBTB24, CDK12, TOGARAM1, XPO7,
RBSN, RBL1, BAZ1B, CHD6, CSPP1, ZNF609, NSD3, SIN3A, ATG2B, FBXL20, ASXL2, NIN, PCDHGA6, POU2F1, TP53BP1, DPF2, EMSY, ARHGEF9, NCOA3, SYNRG, MED1, NIPBL, QTRT2, TTC39B, RELCH,
APPL1, ZNF41, QSER1, RP11-274B21.1, SP1, NEK1, SART3, AP1G1, ZFYVE9, PAPOLG, TEAD1, EP300, BDP1, CNOT1, MED13L, KAT6B, ATAD5, CSNK2A2, TRMT9B, DOCK1, CDC42BPA, TEX10, RTL10, BRAF, MED13,
SETDB1, AHCTF1, ZCCHC14, CAMSAP2, CEP128, TTF2, SFMBT1, POLR3A, PCM1, ERC1, RSKR, ZC3H12C, MBD5, TRDMT1, TMEM131, ZNF236, SLK, TRIP11, SRFBP1, SEC24B, TRMT5, NUP153, SPAG9, MSH6, FAM120B,
GMPS, UTP20, SYNJ1, FAM193A, AREL1, DUSP18, ASH1L, LARP1, USF3, RNF111, KIAA0586, CDK5RAP2, NF1, ZC3H14, TAF2, AMER1, USP7, ZNF621, LATS1, PTPN14, ARFGEF1, FNDC3A, CEP290, ZNF142, ZC3H8,
CLPX, HMGXB4, MTF1, PROSER1, EYA3, POGK, XIAP, UBR5, USP45, CDK13, UBN2, SEH1L, NCOA2, PAXIP1, ANKRD17, LARP1B, ITCH, MLLT10, SDAD1, CBX5, ZGRF1, ZNF207, DZIP3, BOD1L1, PPFIBP1,
SPEN, SIMC1, NDE1, XRN1, ELK4, TCP11L1, ZNF507, MEIOC, GMEB1, DRC3, TLK1, RRP15, KIF16B, KMT2A, ARHGEF12, XPO4, ZNF841, LIG3, PHACTR4, ZNF674, MTR, SETX, ARHGAP35, MAML2, EIF3A,
ZNFX1, CRKL, GXYLT1, TOPBP1, MYO19, ANAPC1, JMY, PHF3, CHAMP1, VEZF1, CELF1, IREB2, PRRC2C, ANKIB1, MID2, EXOC6B, NR2C2, SMAD5, ZNF175, INPP4A, CNOT4, EDRF1, TPP2, FAM186B, PURB,
HUS1, TENT4B, ZNF532, KANSL3, ZNF407, SLC30A4, UBE4A, BCLAF1, MTPAP, RPRD2, ZNF470, TMED8, CCDC149, CKAP5, CTC-479C5.12, GTF3C4, BICRAL, AGO1, CEP97, RABGAP1, ADAR, POLA1, HUWE1, KMT2E, MTCL2,
SLFN5, PTCH1, SKA1, PHF20L1, ZNF81, GOSR1, FOXJ3, NCOA6, ZXDB, AFG2A, WDR12, RNMT, TRIM44, WIPF2, ZDBF2, DDX6, TRPM7, MDN1, ORC2, ZNF141, ARID1A, KIF3A, AAK1, YLPM1, ZNF496
